sideroblastic anemia 5
Mus musculus, Alliance of Genome Resources disease annotations

A sideroblastic anemia that is characterized by abnormal iron accumulation in the mitochondria or erythroid cells that has material basis in compound heterozygous mutation in the HSCB gene on chromosome 22q12.

Identifier: DOID:0061007
Synonyms: SIDBA5
Parent terms: is a autosomal recessive disease; is a sideroblastic anemia
Evidence codes: IEA electronic annotation

Associated genes (1):
- Hscb (HscB iron-sulfur cluster co-chaperone): implicated via orthology, IEA based on HSCB (Hsa)
